Organism: Homo sapiens
Source: KEA3, Cheng.KSIN library
Content: kinase-substrate interactions compiled by Cheng and colleagues

Substrates (7):
- CDKL3 (cyclin dependent kinase like 3)
- CRK (CRK proto-oncogene, adaptor protein)
- HLCS (holocarboxylase synthetase)
- MAP2K7 (mitogen-activated protein kinase kinase 7)
- MAPK8 (mitogen-activated protein kinase 8)
- NEUROD1 (neuronal differentiation 1)
- PRKCD (protein kinase C delta)

Kinase: RIPK2 (receptor interacting serine/threonine kinase 2)
